farnesol
Homo sapiens, Harmonizome dataset GeneRIF Biological Term Annotations

Set type: biological term
Association: gene-biological term associations from literature-supported statements describing functions of genes
Measurement: association by literature curation

Genes (12):
DEFB4A, IL6, MAP2K1, MAP2K2, MAPK1, MAPK3, NFKB1, RELA, RPS6KA5, TLR2, UGT1A1, UGT2B7
